Organism: Homo sapiens
Source: Enrichr library Rare Diseases GeneRIF Gene Lists
Set type: genes associated with a disease
Resource: https://www.ncbi.nlm.nih.gov/gene/about-generif

Genes (54):
GLI3, KIR2DS4, THOC2, CHRNE, TCF7L2, CMIP, BSCL2, NIPA1, HLA-DRB1, APOBEC3F, KIR2DL5A, RO60, KIR3DL2, HTR2A-AS1, TWIST2, HLA-B, CALM3, OCRL, HLA-C, CLCN4, INS, GRM2, KIR3DL1, KIR2DP1, DICER1,
COL4A5, KIR3DP1, CFL1, SON, KIR2DL4, KIR3DL3, SNRPN, CLCN5, KIR2DS2, HLA-A, KIR2DS3, KIR2DL1, FAS, APOBEC3G, ARPC2, TIGIT, KIR2DS5, EIF2S3, HLA-DQB1, STING1, TG, KIR2DL3, FMR1, KIR3DS1, CFH,
GRM3, KIR2DL2, KIR2DS1, SH2D1A

Gene set: Reed syndrome
